# GOBP_PROTEIN_HOMOTRIMERIZATION

Organism: Mus musculus
Source: MSigDB 2026.2.Mm, GO biological process

protein homotrimerization

Members (16):
Pxdn, Mlkl, P2rx3, P2rx7, Slc1a5, Clybl, Mif, Slc1a2, Steap4, Cdadc1, Itln1, Sigmar1, Pnpt1, Alox5ap, Mbl1, Scara5

Exact source: GO:0070207
